biotin carboxylase activity
Schizosaccharomyces pombe, Gene Ontology annotations

Catalysis of the reaction: ATP + biotin-carboxyl-carrier protein + CO2 = ADP + phosphate + carboxybiotin-carboxyl-carrier protein.

Identifier: GO:0004075
Parent terms: is a ligase activity, forming carbon-nitrogen bonds
Aspect: molecular function
Evidence codes: IEA electronic annotation; ISO sequence orthology

Genes annotated directly (1):
- cut6 (acetyl-CoA/biotin carboxylase): enables, IEA; ISO
